Organism: Homo sapiens
Source: Harmonizome dataset JASPAR Predicted Transcription Factor Targets (part 1 of 2)
Set type: transcription factor
Association: target gene-transcription factor associations predicted using known transcription factor binding site motifs
Measurement: association by computational motif search

Genes (5583):
ZSCAN23, OR8K3, EDNRB, ARL10, SLC22A17, VWDE, UAP1, MIR561, UGT3A1, TMC5, TRPV3, POT1, SYF2, MRPL3, KBTBD12, MIR1912, IL33R, KCMF1, TMED2, AKAP19, H3-5, ZNF732, OSGEPL1, PCBP2, THAP1,
MTHFD2, MIR663B, ZNF141, XPO4, GREM2, TPI1, DELEC1, PPBPP2, ANTXR2, VSIG8, TEKT1, HSPD1, ZKSCAN5, SLC30A9, AMD1, UBAP2L, SULT1A1, PEG3, SERF1A, COP1, PCSK2, FLJ21408, AP1B1, MIR3130-1, PTCH1,
MIR512-1, SDR39U1, GPR63, HERC2P2, PCARE, CCNB2, TRAPPC9, SLC25A37, ZNF564, TUBGCP2, TMEM31, OLFML3, SPECC1L, POLR1H, MAN1A1, CDC26, SH2D4A, STK36, CEACAM3, SLC7A5P1, COL4A6, OR4C6, ERG, CAMLG, PCDHGA9,
PHF23, HERC2P9, PKP4, RPS27A, ABCB9, COA4, IFNA16, RPS24, PCDHA13, ANKRD37, CARS2, NDUFA8, MIR555, LXN, LAMA2, NAIP, SULT1C5P, CNOT6L, SLC5A4, LINC00189, RTKN2, LOC145783, GJA1, CNPY4, POSTN,
RTL10, ASAH1, ZNF479, TAS2R13, ZNF334, FNBP1L, CLLU1, TRIP4, PRDX3, ZNF875, ELAPOR1, KIAA1549L, TMEM18, CTDNEP1, ZMAT1, HOMER2, MEPE, NLRP9, NME1, SGK1, VWC2L, SPANXA2, ILDR2, HPCAL4, LAMB4,
DIRC3, B3GALNT1, MEG8, KRTAP6-1, METTL16, GALNT17, TBX5, HSPA8, MKRN7P, ZNF287, STX19, MLF2, U2AF1L4, BCL6, FNIP1, STRBP, ZNF594, PCDHB5, RBPJ, CLPP, CCNO, GMPR, TSPYL6, IFNA21, ZC3H12B,
SCP2, SF3B5, MITF, MIR548F2, KCNJ14, POLR1F, GOLGA4, ANP32E, SNORA14B, USP36, NOS1AP, HNRNPUL2, SLED1, FBXO34, MEGF9, CEACAM6, SNORD109A, GABRA1, MIR217, TSPAN18, ANKRD36BP1, UGP2, DNMT3A, SARNP, ADA2,
DTX2, RPL4, ELAPOR2, GADL1, PI3, LY6G6E, MRPS18A, NMRK1, IFNL1, GRAP2, TUBA3D, MAN1A2, LIG4, NOP9, AQR, SEC22A, ELMOD1, COPS7A, PITX1, MEX3C, SPDYE6, LOC285626, SINHCAF, PLD1, TBX19,
ICE1, A2M, MRAP, TMEM232, MBL1P, KRT86, CDC42BPA, CDKN2B, DDX47, NXPE3, SNORD11, OR12D3, NEBL, SPINT4, G6PC2, SLC25A38, PACRGL, MIXL1, SSR3, HPS3, FLJ13224, AP2S1, MT1M, OR2L2, STOML2,
BNIP5, MOSPD2, ARF5, CDV3, MIR105-2, AP3S2, ZNF350, MALT1, BBS7, CETN4P, MIR2054, VCF1, TMEM192, MAP7, AMACR, NMUR2, SAP30, TRIM25, MSH5-SAPCD1, OR4A16, CYP7B1, CTPS2, PSMD4, COMT, G6PD,
TMEM87A, IL12RB2, PUDP, ZSWIM4, RPS14, TVP23B, DLEU2L, PTPRA, TYW5, MIR624, ZNF366, EIF4E3, SIPA1L1, GABBR1, SLC25A33, SNX18, OASL, TYK2, LOC1720, HIGD1A, LRIT1, FBXO48, CEACAM22P, ZP1, ARHGEF28,
VPS13B, TPRKB, FAM76A, ASH1L, PROS1, ASXL3, ABO, ABCD3, ITGA4, MIR3117, NFATC4, OR5B3, ZNF714, ZFYVE21, OR5W2, RPS18, PARVG, PCDH11Y, KDM8, ABCA13, CACYBP, MPC2, CRYBB2, MICU1, OR5B17,
POU5F1P3, TUG1, TMEM38B, ALDH1A1, ZNF367, POU2AF3, WDR35, BID, BOLL, ST3GAL3, ZBTB3, UBAC2, H2BC11, NT5E, INIP, KCNH1, DHFR2, MIR1296, COL17A1, PIK3AP1, PSD3, WASF3, ZNF385D, ZNF688, GAS7,
CPEB1, UGT2A3, ANK3, FAM47A, PSME3, BCKDHA, SLC2A14, LOC285074, METTL4, DLL3, ZNF664-RFLNA, TXNL4B, ARMH3, CFAP95, RAPGEF5, GUSBP1, ARPC3, UACA, MTRF1, SLC25A25, LOC153910, EIF3A, EPM2AIP1, TENT5B, PIWIL4,
AR, SCPEP1, TRPM7, SERPINA3, HBE1, RAD51AP2, DBT, MIR320B1, HBS1L, ARHGAP44, TDRKH, SNORD113-4, HSPB3, ZBTB22, OR2T2, C2orf69, CES1, MIR489, GORAB, FYRD1, BAZ1B, HSFX2, GK, MYO1C, MIR30A,
ADCYAP1, SERPINI1, CBLIF, FAM168A, SPG21, RPP21, HIF1AN, IL1A, TAS2R19, LILRB5, CFAP251, HOOK1, AHCY, ERLIN2, SLC4A10, PHF1, ZNF615, SNAPC3, VEPH1, UBQLN1, LINC00477, IL15, TRAF1, ZMYM2, DNAAF2,
SERPINB7, SYT1, ZXDC, GAP43, SLC7A2, EXOC4, ARMH4, ALPK1, FCMR, ECHDC2, TCF19, KRTAP22-2, FBXO22, DIABLO, CDK20, TGS1, CALML5, OR4F15, ASIP, SNHG14, DICER1, MID1, ADK, C8orf34, CLUH,
CD74, ARSJ, SNORD115-5, PLXNA4, OR1A2, GTF3C6, OR1J4, SHISA6, ATXN7, VPS13D, OR2T27, COL10A1, OR6C76, E2F8, KIRREL2, APCDD1, ZDHHC2, GARNL3, VCY1B, DEUP1, VIT, GALR1, ARRDC3, DLX2, PER3,
CCL1, ZBTB8B, ZNRD2, MIR3124, ZBTB32, UBE2C, IRX3, SPTBN1, RIPK1, TECTB, NOL8, EEF1AKMT3, GPM6A, SLN, TAFA1, RTP1, THAP10, AIG1, LVRN, C7orf33, ASZ1, PSMA8, TIAM2, MEMO1, PPP1R11,
DNAAF5, GPRASP3, BST1, GBE1, NFKB2, TXLNB, TCAIM, GGACT, CCDC61, GPC5, FARP2, L3MBTL4, ZNF296, GNL1, TIGD4, GSTT4, PCDHA7, SNORD114-4, SNORA14A, GREB1, TRIQK, ZNF252P, ESAM, RNU4ATAC, YY1AP1,
KLF7, SPANXC, RNF121, MIR421, SLC9A2, SEC22B, FAHD2A, GNE, PCNX2, TMEM183A, PDIA5, KLHL2, SUSD5, RSPH4A, FBXO9, DPY19L1P1, AGFG2, ZKSCAN3, DNAJA1, OR2T1, OR9K2, NME4, TLE2, F11R, CEP170,
LEPROT, JAK2, DIRC1, PLG, CARNS1, LINC01550, SNORA70F, SNX13, LSG1, EVI2B, CACNB2, EYA1, PTGIR, TSC22D1, FAM27B, COX17, TARDBP, OLIG3, SFXN2, MBD3L1, METTL25, CSN1S2BP, RCHY1, BPIFA3, GTPBP1,
ROBO1, RARS1, PF4V1, SMARCAL1, H3C6, SNORD21, CNDP2, MIR144, OR8J1, SLC5A2, SLC22A12, ELOC, LYPD6, AKAP7, COG4, GABRR3, LYPD5, MED7, ACBD6, FSIP1, KRTAP15-1, EPB41L5, LRRC59, INVS, LRRC66,
CHRFAM7A, TRPV2, FHAD1, IQCF2, KCNAB2, TLR8, DCTPP1, KIF11, SEMA3A, DMRTA1, KIF1C, PARP8, PUS7L, PCSK7, INPP5D, ZNF430, CD86, DDAH2, POU5F1B, PCCB, ZNF177, CARHSP1, GLIPR1L2, A4GALT, VCY,
COL3A1, DIAPH3, JRKL, LATS1, PLIN2, OR2J3, OR2W1, WDFY3, UBE2DNL, HMBS, LYRM9, SAXO5, CLC, ADGRF3, ILDR1, ATP13A4, LIMS1, JAZF1, MIR933, CENPK, TP53TG3B, ZNF223, MIR521-1, ZGRF1, AKAP13,
MIR454, MYF6, UBE2A, GGTA1P, BBC3, SMN2, VTRNA1-1, SNORA71E, ALG2, MPHOSPH10, MIR4302, PPIEL, SNORD114-24, MEP1B, VPS26A, OXR1, PHYHIPL, CNTLN, ILKAP, RPL18A, LRRK1, NT5C1B, ANXA2, IRX1, PRRC2A,
ACOX1, LUZP4, BLOC1S5, SDF2L1, DISC2, ZCCHC9, NCALD, LECT2, CYP2S1, CYP27A1, ZNF773, GAB2, OR1D4, NDUFAF7, SIGLEC12, FOXJ3, SCRN3, MIR103A1, TMEM209, HEATR4, TCTN2, ITIH5, MIR4297, ATAT1, FOXD4L5,
TRPM6, GC, OR10Q1, RTN1, DAZ2, LOC494141, MIR3666, ROMO1, SEPTIN7P9, MAPK15, MAGEA6, POU5F1P4, MGC15885, HINT1, FAM24B-CUZD1, TMEM217, GLS, LOC642929, SCARNA17, TRAPPC11, TBX22, PRAMEF2, NFXL1, OR1D5, SAMD13,
CNKSR2, HERC2, CTSC, LEUTX, FAM27C, SLK, DNAJC21, DHRS11, COL6A5, CACNA1A, TMEM183BP, FOXD4L6, MIR3198-1, FAM41AY2, PIK3C3, SULT1A4, COLEC12, DLG3, FAM167B, APAF1, XKRYP7, OR2AK2, MS4A2, MAP2K4, CD200R1,
TEAD4, CLDN12, KIAA1586, ISG20, LOC400940, RTRAF, ERCC1, FAM177B, ZNF800, MIR4275, DMC1, SPANXA1, KLHL31, FAM50A, MAGEE1, OR2A5, RPL10L, SPATA19, TAPT1, CERS4, TRAM1L1, CABLES1, CLRN2, ABLIM1, FUNDC1,
GPAT3, RIC3, LOC286083, TKTL2, DLGAP4, TBC1D2, TRIM2, GCSAML, KRT12, PKD2, MCMBP, LSM6, UTP11, HAPSTR1, EHMT2, GATA6, MMP12, AAGAB, RGS4, OR4S1, MED23, RNASE6, MIR135A2, TEK, CYP2J2,
ARHGAP28, SRGAP1, TXLNGY, MTERF1, LOC100507391, LPAR1, TM9SF4, TRPA1, ADCYAP1R1, MGC45800, DPM3, HNRNPM, BIRC2, PM20D1, RUFY2, EXOC2, GPX6, ELOF1, SLEAR, RFTN2, MIR3688-1, ARHGAP39, CC2D1B, HYAL6P, TPM1,
CHSY1, WDFY3-AS2, SLC28A3, SNORD80, MAEL, GCLM, KIF5A, LOC100132111, ARHGAP15, GATA3, SERPINB1, PES1, OR10Z1, TGM2, BMP6, NUDT10, GAPT, RPL13AP6, SNORD5, SGCZ, EIF2B1, LOC645513, TENT5D, NPB, HAPLN1,
GTF2H2C_2, RGS16, BEX3, UBE2G2, PTCD3, NEK6, EPB41, SRGAP2, NAPB, KIR3DX1, VBP1, ZNF746, C14orf39, ATL1, FBLIM1, AUNIP, ANKRD20A4P, OR52K2, GFM2, STPG2, NFIA, PDGFRL, ADIPOQ, OR5M1, TUBA1B,
SUPT7L, IL12A, RAB3D, FADS1, MYH10, MIR30E, MCTS2, PIK3R4, JAM3, EIF4ENIF1, KRTAP25-1, MAGEA8, AQP2, VLDLR, SMCHD1, ACAD9, ADGRG1, H2AC15, RPL30, ZNF441, ZIM3, SNORA51, SLCO2B1, LTO1, PPBP,
IL1RAP, NUDT2, CLMP, MRPS18B, DCAF12L1, GART, NUP107, NPFFR2, OR2G2, ZSWIM3, MPP1, SH3D19, CR2, MIR3914-1, SNORD116-14, RHOBTB1, UBA6, MIR941-2, ZNF568, DCTN4, DENND1C, HMG20A, ANKFN1, MLST8, IL13RA2,
PRAMEF5, BRSK1, ZFP92, NOL10, TAFA3, IMPG2, PSMD12, FBP1, MRC1, GRIK2, KLHL5, ALYREF, SIN3B, PCDHGB4, FAM241A, FSHR, SFSWAP, MIR761, SNAR-I, DCST2, FAM163A, MPV17, SNORD58C, THAP7, KLC2,
IGSF10, UBE2NL, KIAA0513, OR8G1, SPATC1, ANXA2P1, SNORA30, MIR573, RETREG3, CXCR4, MTRFR, MAP3K19, RPA1, MIR2116, LOC400958, CDK8, LPO, ACSM2A, LOC728730, PHACTR2, DYNLT2, USP53, POLD3, BNIP3L, AHSA1,
ENTPD3, EEF1B2, ANKRD34C, NCF4, ZNF275, MFAP4, OR4F29, MYDGF, SLC44A3, TMEM74, COMMD3-BMI1, SOX17, PDE1A, TMEM270, PTTG1, RHBDD1, ADRB1, HACD4, ABCB5, DEMA1, PRR20B, FOXG1, TNFSF18, CCDC142, ASGR2,
MYO15B, CD163, IQGAP3, LCE2C, LYPLAL1, TBC1D3F, SCARNA4, CCDC186, RAI14, CCNI, CCDC148, ERMARD, SNORD88B, CACNA2D1, NPM2, ING2, EMILIN2, KRTAP4-4, LOC154872, PHF2P1, VN1R2, TRANK1, SEC23B, ACVR1B, SNORD116-9,
SF3A2, PEX5L, SLC4A4, DLST, HGH1, WDR59, SOS1, PRC1, ARHGAP11A, OR1K1, GJA3, TPR, PEX39, GABRA5, DYRK4, PLA2G2A, DNAH10, LINC00240, CADPS2, ZNF337, CDC42SE2, LOC493754, KAZALD1, COQ10A, ACKR4,
SUN3, IFT25, MIR3156-1, LRRC47, SNORD114-13, PZP, KLHL34, TAF7, CCNG2, CLTB, STAP1, KLHL29, MTRNR2L6, RBMXL1, ANKRD26, FRA10AC1, SYNJ1, LOC400685, CBLN2, LARP4B, PPP1R12A, OR2G6, GPR32, RPTN, OGA,
SPCS3, OSMR, PAX9, HOXA6, PDPK1, CFL2, GAS2, TMEM170B, GNG5, KLHL23, PTGS2, IFIT3, IL4R, STRA13, FAM111A, TYRO3P, GPR135, FHDC1, FAM53A, PDPN, AGL, IRX2-DT, GOLPH3L, PYCR2, MIR516A2,
PCDHA3, ROS1, F8, CSMD3, RIPPLY2, STON1-GTF2A1L, MRGPRX3, HIKESHI, LRRC1, AMN1, MKLN1, WFDC9, ERICH3, CRYBB1, AURKB, CTCF, VASH2, LOC283693, RPL34, HSPA14, ABHD16A, PODN, ZNF28, NXN, TAF1A,
CEP192, B4GALT1, TRAPPC5, TMEM68, ABCC11, HTR2B, HNRNPLL, UTS2B, TTC5, ARMCX5, FADS2, PIEZO1, KIAA0319, LOC100303749, KLHL30, C18ORF21, DDAH1, NCF1, SEC16B, CENPL, HBZ, TMEM26, PI4K2B, SEMA3D, TRHR,
UCA1, FAM95B1, DEFB136, ACKR1, HACL2, MPO, DEFB115, HRCT1, SNORA20, KIR2DS4, ATR, ASMTL, DYNC2LI1, DUXA, KRT26, TUBA1A, PAPSS2, RNF150, MCTP1, MAP3K13, NMD3, PIP4P2, OR4K5, ISY1, FLJ44635,
MUC22, POLB, ELFN2, DMRT2, RFX5, PARP2, TXNDC15, LOC100130298, IPO13, PHF13, FBXL8, CD200, PAX7, KLHDC7B, KDELR2, TXNDC11, DNAJC5B, ACTR1B, MIR1539, MIR873, SCAMP1, G3BP1, DEFB135, LOC400655, NAP1L1,
TTLL6, CHEK1, AFM, C5orf46, SENP8, MAN1C1, CLASP1, WDR7, SCARNA11, ZFHX3, KDF1, OAZ3, VCAN, GIN1, PAIP1, STOML3, SLC17A1, MROH7-TTC4, RPL13, CDS1, REX1BD, OR56A4, APOBEC3G, MIR373, MIR569,
ADGRL4, IL15RA, TSPOAP1, OR13G1, NT5C1B-RDH14, DDX56, AKR1B1, OR5D16, MIR519A2, ABCA9, VPS11, C8orf76, KDM6A, SMG6, MIR501, DHFR, PTPN3, PIGB, SHLD1, LENEP, KPNA1, MTRNR2L2, TERF1, IFI27, RPGRIP1,
MIR492, MIAT, H1-10-AS1, KRT34, RPL23AP32, DBX2, CEACAM4, ACTN4, MKX, MEFV, SELE, KRT40, BRCC3, SLFN11, FOXN3, BORCS7, ENHO, ZNF846, OCLM, SYNJ2BP-COX16, CD40LG, LDAH, SPATA7, NOL3, IGFL2,
FCRL1, BDNF, NOC3L, MAGEA3, NPY4R, GSTZ1, RFC2, RALYL, CHMP1A, MS4A3, ANXA13, FGD6, NCEH1, SEMA6A, RASAL1, MIR1270, LCE1C, CADPS, TTC3, FCN1, DUSP15, OR12D2, TFRC, UNC50, CCT6A2P,
DLX4, KCTD6, DEFB119, SNRNP40, KAZN, CLK4, MYO1A, OR10J5, OSM, ABCD2, MSH3, SPATA31F1, WTAP, GP5, C11orf16, WDR5B, SH3BGR, MBIP, DSN1, TOR1AIP1, LOC643923, HCG26, FREM1, TCHP, SFTPD,
MIR3160-1, TRAPPC10, SEC61G, SEM1, TRAPPC2B, MAP3K15, CTNND1, NTN1, LOC650226, RNASE12, SNORD116-3, KIF24, PMP22, STAT3, NHLRC1, VPS39, HESX1, NAP1L6P, UNC45A, ZNF26, H4C3, SNX7, CECR2, JTB, EPHA7,
ITGB3, ZNF577, CERS6, EGR4, PLPPR4, TMEM255B, DUSP13B, MTRNR2L3, OR56B1, MC4R, CAPS2, FRMD3, GUCY2GP, MED4, NECAP2, GTSF1, CELA3B, MLLT10, GEN1, MRPS11, SSTR5, CTSLP2, LBP, DCLRE1C, FAM149B1,
MIR3141, CALHM5, RNF141, PMS2, HELZ2, MIR3922, UNC13B, FLYWCH2, ADAM29, ZNF385B, CDK2AP2, FMNL2, LINC00290, PSMB8, PRSS33, MIR3913-2, CDK5RAP2, CLEC3A, CD8B, PDXDC1, P2RY1, WNT2B, RANBP9, CWF19L1, ZNF826P,
CRISP1, OR2M2, KRT31, C21orf91, KIR2DL5B, ADCY10, LPGAT1, ZBED3, MORC2-AS1, IQCB1, KITLG, LOC645166, MAZ, MLANA, B3GALNT2, SNORD115-48, FAM13A-AS1, CCDC27, NUP62, SMIM19, ARHGAP5, MAGEB16, TTC8, CCDC47, SLC7A5P2,
TMEM229A, DNAH6, KLF1, KRTAP13-3, KLK13, LGALS2, KRTAP3-1, SOX14, PDE4DIP, AGMO, PBRM1, KCTD7, KRTAP4-12, GATA2, MIR1283-2, ESF1, NEK10, RCL1, LOC151174, RBP2, PHLPP2, TDRG1, KRTAP10-11, ADAM20P1, KLHL7,
NTHL1, SERTAD4, GOLGA8IP, DCX, OR5T3, FBXW8, UGT2B10, UBE2H, LOC100287632, CGB3, MACROD2, TTN, ALDOA, PLGLB1, UBA1, CYB5R4, MIR3127, ZNF529, MARVELD1, PCDHA6, SDR42E1, NTRK2, TSLIG3B, PCID2, SAP30L,
NPC2, SLCO5A1, CLVS1, MAS1, UPK3B, PCNT, ADAMTS19, CCDC24, ZNF148, M1AP, SNORA70G, HIGD2A, ARL6IP1, NBN, KBTBD13, PFN2, KRTAP17-1, OR4K14, PCTP, IRF1, MIR548F4, SNHG29, OGG1, TBCK, PON2,
OR2L13, MIR1246, EPHB2, MKRN3, SHFL, ETV6, ANXA10, LINC02872, KDM5B, TLL2, SND1-IT1, RIPK4, LDB1, HMGB2, OR5AK2, BRF1, MIR3650, CYP46A1, PICSAR, FN1, PIK3C2G, GNA15, IDO2, LAS1L, SDHAF2,
PABIR2, CKS1B, STXBP5, PRPF39, ANKRD20A3P, MIR603, GLG1, LZTR1, PKHD1L1, COX7B2, SPP1, DNAI3, ST7-AS2, STEAP4, FNDC3B, LRP6, ARF2P, MIR1244-2, SNORD41, CDYL, C1orf122, USP25, GNG11, LOC653712, PMEPA1,
RHOA, HARS2, CD300LB, CASP9, CDH10, ZNG1E, EMSY, RGS20, CNOT10, SNX30, PARP11, LOC644172, MAGEC3, LOC100505478, CCDC68, CDH23, CSMD1, AVPR1B, FZD5, ACRBP, SNRNP48, RHEBL1, TFDP2, NME5, HFM1,
H3C11, PHTF2, ZNF326, ZSWIM2, RPS26, PLAAT3, ERAL1, GALNT8, NPAS1, SESN3, OR2T8, CCDC158, EPN2, FSD2, CRTAP, OMG, TMPRSS15, BAALC, AICDA, LINC00173, CRNKL1, HIBADH, HOXC6, ARMS2, OR10W1,
GNB4, PGCKA1, HLA-B, PLAAT4, ARF4, LINC00469, SPHAR, DGKH, ZNF778, UBE2E1, GABARAPL2, UNCX, MIR1468, TBCD, SWT1, TMEM52B, MTFR1, CNIH3, MAPK9, FGL2, MLLT3, BRD2, SLC35D3, ENPP3, CDC42SE1,
MLYCD, HAS1, TLR2, ANXA5, VPS36, CD79A, TMEM72, VPS35L, FSD1L, NDNF, LOC644961, MIR215, FMO2, BCL2L14, IL17RC, FMO9P, EIF1B, GYPB, GTPBP6, SSBP2, MCM9, SCD, TMEM132D, CCPG1, PPP2CA,
KARS1, IRX4, DDX43, CPQ, FAM199X, MIR1237, FANK1, OR8B2, COPB1, SUGT1P1, BEST4, RPL22L1, ARHGAP30, COLCA1, GRM2, SNORD103C, PTCHD3, SNURF, LINC03147, OR14C36, TMEM170A, TSPYL1, MIR526A1, GOLGA6B, PNPLA6,
SOX18, LGI3, CSKMT, BAZ2B, BECN1, LTK, HNRNPUL2-BSCL2, BPIFA2, PREB, TLK1, SLC7A14, DPP8, CLEC14A, LOC100129345, MIR1293, WDR62, ZNF436, SH3BP2, SNORD69, NFIL3, TMEM138, H2BC1, ELF2, GNAI3, BRD8,
LY9, RNASE4, PGS1, PTGER2, KCNJ1, PRR23B, AK3, RPL18AP3, ADGRF4, BTN3A2, ARHGAP8, TCEAL4, RBP4, LINC00226, TRIM6, PDE5A, TRIM15, ERICH5, PDGFD, FGGY, H2BC13, SIRPA, PDE3B, MIR4255, SPATA31C2,
HNRNPF, KIR2DL4, AMPD1, ABCB11, PCBD1, NLGN4Y, LGALS3, XRCC5, LINC00113, LRRK2, ZNF726, PARPBP, CBR4, HROB, CLEC4E, OR2D3, MRPL27, OR5M11, CA3, COX16, ZBED2, ABCB1, STX2, PF4, EPHA4,
SYS1-DBNDD2, FFAR2, LOC401242, ETNK1, DISC1, ST8SIA4, CASQ1, LINC00574, E2F7, LINC02914, OR8H1, DOK1, NANOG, TACC2, NSA2, TASL, BMP2, MIR764, MTRNR2L1, MAGT1, IDH3A, CNTD1, COG8, NAA15, MAN2B2,
ZDHHC17, HOXA13, C1orf87, HCLS1, PRR27, CEP290, KCNMA1, RAD21-AS1, NUCLEOLIN, ZCCHC18, ARL1, GABRR2, ASPG, SPOUT1, ZNF432, SRFBP1, MBD5, NRG1, OR51L1, ARHGEF9, TNXB, PCNP, RBM24, FRY, MIR4330,
SMARCA4, RPA3, FAM117A, TPI1P3, MIR4296, SPATS1, PIGG, FOXK2, TBC1D12, CAMK1G, NAT10, PARP10, POMGNT2, CERKL, CHODL, PDYN, CFAP44, LOC100287834, MMRN1, GPR37, MAT2B, CD180, PLPPR1, TMEM156, GUCY1A1,
PTPRC, C1QTNF3-AMACR, LEKR1, ZNF549, SKP1, ZNF677, HERC4, NMI, NHSL2, PSMB10, TMEM132E, MDC1, PGAM1, CDC42EP5, MIR320D2, CSAG3, MORF4L2, SYNCRIP, SERF2-C15ORF63, HS3ST1, DYNLT5, MIR3665, MCHR1, CSN1S2AP, CTAGE11P,
BTAF1, CELF5, CTRC, CYP4Z2P, BHMT2, FNDC9, PARP6, ROCK2, ZNF706, MIR3156-3, UBE2J2, RMC1, PDE3A, TRAF3IP3, TATDN2, PLEKHF1, SMC1B, MIR1278, SSX5, C16orf54, SERF2, MSRA, FGFR3, KHDC4, ARRB1,
AP1S1, TNFRSF8, LEP, PDE12, SRGN, LOC285627, TNFRSF10A-DT, PCDHGB1, SFT2D2, PCNX1, LINC00852, CDCA2, LOC286094, DLGAP1, RAB11FIP1, UBE2D4, SDK2, MUC7, IL22, PRRC2B, TTTY22, CCDC167, MIR583, HSFY2, HLTF,
FMO5, PM20D2, SULT2A1, WT1, FXYD6-FXYD2, MYH13, OR52B4, TRIM26, HOMER1, LCE1B, WFIKKN2, CABYR, CLDN11, ZNF154, FNDC3A, HSPB1, TECR, RIPK2, CEP135, HSP90AB3P, MAS1L, LONP2, CBX2, CRHR1, SNX20,
PACRG, ZNF776, GNAL, ARPP21, FAABTP, YBX3, LRRFIP2, LOC100131564, TMEM63A, CCN6, ZNF574, NELFA, ZNF83, MIR944, SAE1, LOC100289230, KRTAP5-7, CXorf65, MIR331, ZDHHC18, SLC9B2, LYZ, HSD17B4, SHOC1, SLC45A3,
OR52J3, ZNG1F, ROBO4, FBXO11, NFASC, SH3RF3, PCNA, CDK10, FAM24B, ST20, GPSM1, UBQLN2, CAPN6, ZNF32, SLFN13, TRAK1, BCHE, DNA2, MPZL3, ELAC2, ANGPTL6, MCM8, METTL14, CHD7, ABCA17P,
C4orf46, KCNE1, H2BC26, SLC25A26, FCGR3A, ZNF80, TUBGCP3, MISO1, PCDHA5, VWA2, TPGS1, ABCC6P2, PLS3, IQCH, WASH2P, ARHGAP42, DNAJC24, AP1S2, PRDM2, LAMC1, IGSF5, TNFRSF21, EXOC6B, BOK-AS1, MIR105-1,
C2orf81, PNRC2, CCDC198, PIM2, SLC16A12, ZNF521, DTHD1, ASAP2, TTLL13, GPR25, CPM, GHR, RASGEF1A, PPP2R5B, PRKAR2A, TAF1L, NXPH2, CENPC, AP5M1, GALNTL5, SLC12A6, SPRED2, GABPA, GABRB1, HCG4,
SH3KBP1, GPBP1, HLA-E, ASCC3, RFPL3, PITX2, C1orf94, MIR1251, BCAT1, EXOC3L2, LAX1, DHX15, FIGNL1, NR1D1, BRD3OS, TNRC6A, RFWD3, IRAK2, B4GALT3, BOLA2, TMEM216, ZNF641, RSAD2, IGFBP1, SYTL2,
MIR30B, C3orf49, SNORD114-25, STK17A, FBXW10, MIR3185, LILRA6, FOLH1, CST9L, SOCS5, AP3B1, VMAC, ST3GAL4, EIF2AK2, KDM2B, VPS18, AP3S1, SERPINE2, ZNF471, ZBTB18, MSGN1, MMAA, HGC6.3, SLITRK5, MGAT1,
SMN1, DNAJC8, DDX3X, MIR550B1, ARMCX5-GPRASP2, HSDL1, POC5, ZNF668, MDM2, TREML3P, LURAP1, CACHD1, PSMB6, CFAP97, CILK1, MFN2, IQCN, MIR3658, IGIP, TMPRSS11F, GRSF1, DUSP21, ARL8B, RBM10, CPLANE1,
LIN7C, FRS3, EDF1, MS4A1, DAZAP2, TBC1D1, CXCL1, SMAGP, NLRC4, AGO1, SF1, LOC100507537, RCAN2, TRIM22, RNASE11, FERMT2, OR13C4, SLC7A13, SHKBP1, METTL18, GABRA4, GPX3, ACBD5, TECPR1, HDAC5,
NUTM1, SPARCL1, YTHDF1, MRPS31, BOP1, COL2A1, DEFB107A, ASB15, TAB2, RGS6, SCARNA3, C1R, ZNF410, KCNH7, DSC2, SLC35D1, C1orf116, MIR3945, GOLGA6L9, HAUS5, MTFR2, ITPK1-AS1, SNORA19, OR2A9P, MME,
DOC2B, PIGT, GABPB1, COG5, PPEF1, KLHL15, MGAM, INTS12, MILR1, H3C10, ZNF200, SPAG11B, MSS51, PHIP, ARSL, BRI3BP, CHCT1, USF3, PRDM6, VWA8, PBOV1, CPNE5, RSF1, CD36, DHRS9,
FCHO2, BMPR1B, SLC17A8, GJB1, CPEB3, TNKS, HEXIM2, NOBOX, MIR141, FNBP1, ACP5, GAGE12F, LOC100287704, GOLGA6C, DAB2IP, DKC1, SLC18B1, COQ5, EDEM3, TP53I3, BCKDHB, BTBD8, ARHGAP19-SLIT1, ZNF445, PEAK3,
CIMIP5, TRMT2B, SEC24D, EXOSC7, GAS1, HBQ1, UBL4B, MAGEA2, LEFTY2, RNF146, CREBL2, OR8D2, KIF20A, FLVCR1-DT, SUDS3, ZNF322, C11orf65, OR51A7, RLBP1, FAXDC2, MYH4, DR1, DAOA, GGNBP2, C1orf21,
DACT1, GUCY1B1, NOL6, TOX, TMEM231, RBMXL2, ASL, ZC3H13, TPCN2, NPRL3, TGOLN2, NIPBL, MMP16, RAB23, DNAH8, MAP3K2, MIR548I4, AFF1, CPNE8, JAKMIP2, TM7SF3, SLC37A2, SLIRP, OR5C1, PCDHGB5,
CFTR, COL6A4P1, PPP1R14D, SLC12A5, CUBN, BEAN1, BBS5, NRXN1, EDC3, NPFFR1, RAD17, PRAMEF6, CXXC1P1, LTB4R2, CYBRD1, SDR16C5, GCDH, MAGEF1, INTS9, KCNMB1, TRIM13, PGAM5, ZBTB37, FECH, GLRA1,
ACKR5, RPS25, SORBS3, NBPF9, DOCK7, DENND11, LINC00319, E2F1, AGGF1, MCM5, ATP10B, PACSIN2, PRKX, TUBAL3, CATSPERB, ZSCAN9, GDA, OR10AD1, TEX12, MIR558, VTI1A, TCEA1, NIPA2, SNTG2, PGK1,
MIR3612, CDKL5, SEC31B, BANK1, MIR4323, CDC42BPB, TYW3, TMUB2, RBIS, RRAGD, MSR1, ALS2, METTL21A, MSH2, GPR137C, TCF12, FTLP10, ZBTB5, APEX1, GTF3C3, OR2M5, AAK1, PMS2P4, ARL16, RNF148,
TRIM64B, UBASH3B, CXCL2, GXYLT1, DIAPH2, FCGR3B, PRKACB, C1GALT1C1, MYBL1, N4BP2, ZBTB40, GREM1, FAM185A, MRS2, SAMTOR, AHCYL2, LAIR1, HLA-F, FUS, ZNF780A, TOX2, EIF2S1, SEPTIN4, MGA, XXYLT1,
ERP44, CRYAB, RBM17, OR51B6, SNORD32B, TAT, ARG2, FAU, GJB4, CSF2RB, PRRG1, CIZ1, DOCK8, TMEM200A, SPINK5, NKX2-4, KIAA0232, ESYT1, PRMT1, MIR4281, PTK2B, HP1BP3, PYGO1, TOMM70, SERP1,
RNF152, PTPN12, PSMD9, CNN2, TBC1D15, MUTYH, SIGLEC15, TMEM230, CCDC91, TMUB1, E4F1, AURKC, TAS2R9, SYNGR1, RSPH3, SLC25A21, OR4Q3, C1S, TRIM31, MAP7D2, WAC, SNORA74B, SNORA70B, SMPD2, CAPN1,
MIR4317, GALK2, AP2B1, RAD51C, SERPINA11, CYP2R1, UBE2D3, CANX, SNORD114-6, VWA5A, C1GALT1, KPRP, LY96, LIN52, DNASE2B, TTLL5, OR2A7, MRFAP1L1, TNF, CPNE3, CKLF-CMTM1, HCAR1, WDR41, CCT5, TRIM10,
LOC648987, ZNF675, GRM7, OR6B3, RPS29, RFXAP, SNORD18B, ACCS, ZNF546, MIR504, HPGDS, LOC401134, PHF21B, RUNX1, TMPRSS2, SMAD3, TMEM208, MRPL49, GBA3, LOC200726, SP3, TENT5C, PRDM5, TLCD4-RWDD3, PRSS54,
MYLK, COG6, ATP11AUN, TRMT9B, NSUN7, OR2L3, DECR1, STPG1, NDFIP1, STK31, AMPD3, MIR26A1, BBIP1, SNORD116-13, TNK2, ATP1B1, OR5M9, OR51Q1, P2RY8, FAM219B, CORIN, FAM174A, CHMP4C, ATOSA, CD2AP,
NT5DC3, IRX6, DCAKD, ZC3H12C, IMPG1, BABAM2, RAD18, PPP2R3A, PCDHB3, SPANXN1, CCDC116, KCNJ15, MIR16-2, RHOXF1, CST6, EXOSC1, NDUFB3, CDC16, ADGRE1, CD59, IFNK, SDHAF3, ESR2, PKMYT1, F5,
POLR2L, MPG, MAPK1IP1L, QRICH2, KRTAP19-1, QRFPR, CRYGA, FBP2, CDKN1A, DKK2, RNMT, HYAL3, OR2T35, PYGB, ZNF283, BIRC3, ACTRT1, ARB2A, ADAT2, YWHAZ, BRINP3, TPD52L3, USP3, MROH7, MIR3157,
COL25A1, GTSE1, MIR488, MIR3679, IMPACT, HARBI1, KCNE5, HSD11B1L, OR1C1, LOC284294, NRIP1, LRRN1, CDH8, KCNK2, EEF1AKMT1, ALPK2, CAB39L, PSORS1C3, PRAMEF15, MAGEB10, LOC647859, MUC21, EMILIN3, NEUROD6, TMEM41A,
UBE2L6, MIR3916, MSRB3, TES, HSD3B2, ATP11B, ZBED8L, ZNF311, MIR3138, ZCRB1, CREB3L2, LARP7, NAMPT, IRF5, SPEG, SNORA40, DLAT, DNTTIP2, PFDN2, PDZD9, LYPLA1, ZNF419, PAK3, RAB2B, TRMT13,
AGER, KRTAP21-2, ACVRL1, NFATC2IP, LMNTD1, PPP2R1B, LZTFL1, AACS, TAF9B, MPV17L2, ENPEP, NCLN, TDO2, OVOL1, DPY19L3, PARD3, FGG, OR1L6, MIR146A, EXOC7, LOC401177, ZNF436-AS1, AKR1E2, RAB39A, TTC27,
KRTAP21-3, TAFA4, MIR3682, FBN2, MIR494, SP7, SCP2D1, GOLGA6A, TP53INP1, H3C7, MIR29B1, BLOC1S5-TXNDC5, CLEC2A, OR2A42, DPP6, OR4K17, FAF1, KLHL41, DPY30, EDEM1, INTS15, GLYAT, FKBP4, MRPS35, SLC1A5,
CD300LF, YIPF4, PALS2, LYSMD1, SNCA, FBXL7, SUV39H2, ESR1, YJU2, FBXL4, VPS26C, ANXA8L1, WDR47, MEX3A, LRP2BP, PCDHB4, TMEM254, CERS3, DDIT4L, SIDT1, EEA1, WASF1, CHURC1-FNTB, PCDHB8, MRPL30,
AKAP10, MIR656, NDUFAF3, PSMG3, CNST, ZMYM3, OR52I1, PLOD2, HACE1, HCN3, UIMC1, GASK1B, FYCO1, LDHB, RNPS1, CCDC141, BTBD7, NDST4, LEMD1, H2BC12, FAP, GOLGA6D, SLC71A1, CDC14A, ISCU,
RPS3A, OR2S2, TMEM106B, VTI1B, GRIK1, ELAVL4, LOC100132741, SAYSD1, MYO1D, PARD3B, HLA-H, STK33, DDC, SPATA31G1, CABS1, MIR218-1, ARAF, B4GALNT1, SHOX2, DNM1P46, KRTAP13-2, PRKN, MAGEA12, ERO1A, PARP9,
CCDC121, AADACL2, PPP2R5D, PSMA3-AS1, ATP5F1E, PDE1C, SPDYC, ZNF518A, DGKE, RASGRP4, GEMIN5, CX3CL1, CLXN, KLHL6, SHROOM3, UNC5C, LOC389033, CDK15, OPN5, ERLIN1, RNASE3, OR4L1, MAPT, SPTSSB, PPM1A,
KLF8, HNRNPD, HOTAIR, TMSB4X, KDM4C, ABCA6, RASGRP3, PLEKHF2, LINC02909, MUCL1, MID1IP1, ENKUR, GPR31, CCDC34, LOC375196, TRIM39, FCGR1CP, MYH2, MERTK, FBXO5, TUBD1, ZNF783, FUT3, ADAP1, SNORD84,
HAO1, SULT1A3, NUDT7, DEFB125, GTF2F1, CRLS1, SLC67A2, PRDM1, MIRLET7A2, MIR320B2, MRPL33, FLJ41941, IFT74, KANSL1, ZNF573, NR2C1, RAB8B, FPGT, MIA2, CENPP, OSBPL8, CCNG1, LRRC3B, SERPINH1, HBG1,
AQP4, KIFAP3, CIBAR1, ESPN, TBXT, OR14J1, VRK2, ZNF420, WBP11P1, ZBTB1, TIMMDC1, TRMT10A, CEP83, RHOBTB3, KIF18A, COMMD2, PCP4L1, CDK2, CFAP47, IFNE, LOC285768, PTPA, ENC1, LOC728554, PTGER3

Gene list: FOXL1
forkhead box L1. This gene encodes a member of the forkhead/winged helix-box (FOX) family of transcription factors. FOX transcription factors are characterized by a distinct DNA-binding forkhead domain and play critical roles in the regulation of multiple processes including metabolism, cell proliferation and gene expression during ontogenesis. [provided by RefSeq, Nov 2012] (NCBI Entrez Gene Database, 2300)
Link: http://www.ncbi.nlm.nih.gov/gene/2300
